GO term: regulation of ventricular cardiac muscle cell membrane depolarization
Species: Gallus gallus
Database: Gene Ontology annotations
Description: Any process that modulates the establishment or extent of a membrane potential in the depolarizing direction away from the resting potential in a ventricular cardiomyocyte.
Identifier: GO:0060373
Synonyms: regulation of ventricular cardiomyocyte membrane depolarization
Parent terms: is a regulation of membrane depolarization
Aspect: biological process
Evidence codes: IEA electronic annotation

Genes annotated directly (2):
- CAV3 (caveolin 3): involved in, IEA
- GPD1L (glycerol-3-phosphate dehydrogenase 1 like): involved in, IEA
